Organism: Canis lupus familiaris
Source: Gene Ontology annotations
Aspect: molecular function
Evidence codes: IEA electronic annotation

Genes annotated directly (2):
- DNMT1 (DNA methyltransferase 1): enables, IEA
- DNMT3B (DNA methyltransferase 3 beta): enables, IEA

Further genes annotated to more specific terms (2):
DNMT3A, METTL4

GO term: DNA-methyltransferase activity
Catalysis of the transfer of a methyl group to a DNA molecule.
Identifier: GO:0009008
Synonyms: deoxyribonucleate methylase activity; deoxyribonucleate methyltransferase activity; deoxyribonucleic acid methylase activity; deoxyribonucleic acid methyltransferase activity; DNA methyltransferase activity; DNA transmethylase activity
Parent terms: is a methyltransferase activity; is a catalytic activity, acting on DNA
Child terms with annotated genes: DNA (cytosine-5-)-methyltransferase activity (3); site-specific DNA-methyltransferase (adenine-specific) activity (1)
